GO term: polyamine biosynthetic process
Species: Arabidopsis thaliana
Database: Gene Ontology annotations
Description: The chemical reactions and pathways resulting in the formation of polyamines, any organic compound containing two or more amino groups.
Identifier: GO:0006596
Synonyms: polyamine anabolism; polyamine biosynthesis; polyamine formation; polyamine synthesis
Parent terms: is a polyamine metabolic process; is a biogenic amine biosynthetic process
Child terms with annotated genes: spermine biosynthetic process (5); spermidine biosynthetic process (10); putrescine biosynthetic process (6)
Aspect: biological process
Evidence codes: IBA biological aspect of ancestor; IDA direct assay; IEA electronic annotation; IMP mutant phenotype; TAS traceable author statement

Genes annotated directly (9):
- ACL5 (S-adenosyl-L-methionine-dependent methyltransferases superfamily protein): involved in, IBA
- ADC2 (arginine decarboxylase 2): acts upstream of or within, IMP PMID:10481069; IMP PMID:27014322 | involved in, IEA
- SAMDC (S-adenosylmethionine decarboxylase): acts upstream of or within, TAS PMID:12914918
- SPDS3 (spermidine synthase 3): acts upstream of or within, IDA PMID:12220656 | involved in, IEA
- SPDS1 (spermidine synthase): involved in, IEA
- EMB1873 (porphyromonas-type peptidyl-arginine deiminase family protein): acts upstream of or within, IDA PMID:12782327
- ADC1 (arginine decarboxylase 1): acts upstream of or within, IMP PMID:27014322 | involved in, IEA
- NLP1 (nitrilase-like protein 1): involved in, IEA
- SPDS2 (spermidine synthase 2): involved in, IEA

Further genes annotated to more specific terms (6):
- ARGAH1 (arginase)
- ARGAH2 (Arginase/deacetylase superfamily protein)
- AT3G17717 (S-adenosylmethionine decarboxylase proenzyme)
- AT3G25570 (Adenosylmethionine decarboxylase family protein)
- AT5G15950 (Adenosylmethionine decarboxylase family protein)
- BUD2 (Adenosylmethionine decarboxylase family protein)
